# anterior segment dysgenesis 1

Organism: Xenopus laevis
Source: Alliance of Genome Resources disease annotations
Evidence codes: IEA electronic annotation

An anterior segment dysgenesis that has material basis in heterozygous mutation in the PITX3 gene on chromosome 10q24.

Associated genes (2):
- pitx3.L (paired like homeodomain 3 L homeolog): implicated via orthology, IEA based on PITX3 (Hsa)
- pitx3.S (paired like homeodomain 3 S homeolog): implicated via orthology, IEA based on PITX3 (Hsa)

Identifier: DOID:0080606
Synonyms: ANTERIOR SEGMENT DYSGENESIS 1, MULTIPLE SUBTYPES; ASGD1
Parent terms: is a autosomal dominant disease; is a anterior segment dysgenesis
